Gene set: PMC10497558__F3
Species: Homo sapiens
Database: Harmonizome dataset PFOCR Pathway Figure Associations 2024
Description: BCAAs metabolism in Cancer (Pathway Figure Optical Character Recognition, )
Study: PMC10497558
Link: https://pfocr.wikipathways.org/figures/PMC10497558__F3.html
Set type: pathway
Association: protein-pathway associations extracted from figures in published literature
Measurement: association by literature curation

Genes (10):
- EIF2A (eukaryotic translation initiation factor 2A)
- IGF1 (insulin like growth factor 1)
- KRAS (KRas proto-oncogene, GTPase)
- PDK1 (pyruvate dehydrogenase kinase 1)
- SIRT4 (sirtuin 4)
- SYK (spleen associated tyrosine kinase)
- MTOR (mechanistic target of rapamycin kinase)
- BCAT2 (branched chain amino acid transaminase 2)
- USP1 (ubiquitin specific peptidase 1)
- BCAT1 (branched chain amino acid transaminase 1)
